polyspecific organic cation:proton antiporter activity
Macaca mulatta, Gene Ontology annotations

Enables the transfer of various organic cations in exchange for a proton, according to the reaction: H+(out) + organic cation(in) = H+(in) + organic cation(out). The transported substrates are usually toxic molecules, drugs and xenobiotics.

Identifier: GO:0140968
Parent terms: is a proton transmembrane transporter activity; is a antiporter activity
Aspect: molecular function
Evidence codes: IEA electronic annotation

Genes annotated directly (2):
- SLC47A1 (solute carrier family 47 member 1): enables, IEA
- SLC47A2 (solute carrier family 47 member 2): enables, IEA
